Organism: Homo sapiens
Source: Enrichr library Elsevier Pathway Collection
Set type: genes taking part in a curated pathway
Resource: http://www.transgene.ru/disease-pathways/

Genes (9):
NOS1, PRKCH, GNAS, CALCA, AKAP13, CALCRL, PRKD1, TRPV1, RAMP1

Set: CGRP -> Calcium Influx
